Compound: PD226874
Species: Homo sapiens
Database: Probes & Drugs

Targets (13):
- CYP3A4 (cytochrome P450 family 3 subfamily A member 4): biochemical pActivity 4.6
- POLB (DNA polymerase beta): biochemical pActivity 4.4
- CYP2C9 (cytochrome P450 family 2 subfamily C member 9): biochemical pActivity 5.9
- TGR: biochemical pActivity 4.05
- RECQL (RecQ like helicase): biochemical pActivity 5.42
- CYP2C19 (cytochrome P450 family 2 subfamily C member 19): biochemical pActivity 4.4
- MMP2 (matrix metallopeptidase 2): biochemical pActivity 4.82
- MAPT (microtubule associated protein tau): biochemical pActivity 4.8
- CYP1A2 (cytochrome P450 family 1 subfamily A member 2): biochemical pActivity 5.3
- PSMD14 (proteasome 26S subunit, non-ATPase 14): biochemical pActivity 4.78
- F2 (coagulation factor II, thrombin): biochemical pActivity 4.71
- MEN1 (menin 1): biochemical pActivity 4.7
- KMT2A (lysine methyltransferase 2A): biochemical pActivity 4.7
